microRNA set: carbohydrate transport
Species: Mus musculus
Database: miEAA, miRPathDB GO Biological process mature

microRNAs (3):
mmu-miR-141-3p, mmu-miR-142a-5p, mmu-miR-186-5p
